Gene set: Blindness
Species: Homo sapiens
Database: Harmonizome dataset DisGeNET Gene-Disease Associations
Link: https://www.disgenet.org/browser/0/1/0/C0750958
Set type: disease
Association: gene-disease associations curated from genetic association studies
Measurement: genetic association by data aggregation from genome-wide association and other genetic association studies

Genes (23):
ABCA4, AMD1, ATIC, DOCK7, FGF2, HLA-A, HLA-B, LCA5, LRP5, MDM2, MOG, MYO7A, OPA1, PIK3CA, PIK3CB, PIK3CD, PIK3CG, POLG, RPE65, TCHP, TIMM8A, USH2A, VEGFA
